Organism: Homo sapiens
Source: Enrichr library PanglaoDB Augmented 2021
Set type: marker genes of a cell type
Resource: https://panglaodb.se/

Genes (121):
CDH11, PLPPR4, PTN, LRP4, TMEM47, SYNDIG1, FNDC4, FBXL7, LRFN5, LRCH2, LHX2, GUCY1A2, PLPP3, MAP6, COL11A1, NTM, RGCC, CNTFR, MARK1, PTPRD, SEMA5B, RUNX1T1, MAP1B, FAM13C, CACNA2D2,
CDO1, CACNA2D1, TSPAN11, CSRNP3, CPE, BOC, TMEM35A, ZNF423, WASF3, OPCML, PABPC5, MEST, EDIL3, ASTN1, RAX, MPDZ, FSTL1, CCN2, SPRR1A, RCAN2, MAP2, PBX1, NES, EFNB3, SFRP1,
NFASC, MEGF10, ADM, TRIM2, FIBIN, BRINP1, PRICKLE2, ADCYAP1R1, COL25A1, PAMR1, PRKG1, LDB2, RASL12, CRMP1, SLC17A8, DPYSL3, PDZRN3, TRIL, CCDC3, STOX2, GFRA1, SLC16A2, SCN7A, VAT1L, PCDHB15,
LMOD1, PRDX6, MAPK10, EFS, ID4, MAPK4, TGFB2, TMEM200C, PCDH19, THY1, ADGRL2, ADGRL3, SEMA6D, STMN2, CRYM, NACAD, GJA1, ANK2, GPRC5B, TCEAL7, FRZB, CRYAB, PENK, COL23A1, PCDHB4,
MAGEL2, GPR50, DIO2, VCAN, DRD2, CADM3, EDNRA, RGS7BP, DOK5, TMEM178A, IGFBP5, SHC2, SLIT2, KCNT2, GAP43, LIFR, ASXL3, ADCY5, DCLK1, DKK3, PCDH18

Set: Tanycytes
